# identical protein binding

Organism: Gallus gallus
Source: Gene Ontology annotations
Aspect: molecular function
Evidence codes: IBA biological aspect of ancestor; IDA direct assay; IEA electronic annotation; IMP mutant phenotype; IPI physical interaction; ISA sequence alignment; ISS sequence or structural similarity; TAS traceable author statement

Binding to an identical protein or proteins.

Genes annotated directly (25):
- KCNJ12 (Potassium inwardly rectifying channel subfamily J member 12): enables, IPI with KCNJ12 PMID:20019282; IPI with KCNJ12 PMID:21874019
- OTOP1 (otopetrin 1): enables, IBA
- ALCAM (activated leukocyte cell adhesion molecule): enables, IDA PMID:1931049; IEA
- HS2ST1 (heparan sulfate 2-O-sulfotransferase 1): enables, IPI with HS2ST1 PMID:19022906
- HSP90AA1 (heat shock protein 90 alpha family class A member 1): enables, IMP PMID:8832390
- ZP3 (zona pellucida sperm-binding protein 3): enables, IPI with ZP3 PMID:20970175
- SDK2 (sidekick cell adhesion molecule 2): enables, IDA PMID:12230981; IEA
- MYOG (myogenin): enables, IPI with MYOG PMID:8035824
- GPHN (gephyrin): enables, IEA; ISS
- CTPS1 (CTP synthase 1): enables, IBA; IEA
- SDK1 (sidekick cell adhesion molecule 1): enables, IDA PMID:12230981; IEA
- LYZ (lysozyme): enables, IPI with LYZ PMID:18697939; IPI with LYZ PMID:23058288; IPI with LYZ PMID:23416304; IEA
- MYOD1 (myogenic differentiation 1): enables, IPI with MYOD1 PMID:8035824
- ASIC1 (acid sensing ion channel subunit 1): enables, IPI with ASIC1 PMID:17882215; IPI with ASIC1 PMID:19641589; IPI with ASIC1 PMID:22842900; IPI with ASIC1 PMID:29513651
- OTOP3 (otopetrin 3): enables, IBA
- CS (citrate synthase): enables, IEA; ISS
- TGFB3 (transforming growth factor beta 3): enables, IEA; ISS
- ALDOB (aldolase, fructose-bisphosphate B): enables, IEA; ISA PMID:2985560
- PTK2 (protein tyrosine kinase 2): enables, IPI with UniProtKB:Q00944 PMID:17721515; IPI with UniProtKB:Q00944 PMID:20802513
- CRYAA (crystallin alpha A): enables, ISS PMID:15135047
- GNMT (glycine N-methyltransferase): enables, IBA; IEA
- TK1 (thymidine kinase 1): enables, IPI with TK1 PMID:23351158; IEA
- HSPB1 (heat shock protein family B (small) member 1): enables, TAS PMID:12603322; IEA; ISS
- AXIN1 (axin 1): enables, IBA; IEA
- CTPS2 (CTP synthase 2): enables, IBA

Genes annotated directly: enables, IEA (901):
APAF1 YWHAQ RNF41 DEUP1 ASPA ARRDC1 SACS PRDM6 TM6SF2 PFKL RAF1 ACACB MLC1 DNM1 STIL LOC101750739 STK26 ALB FECH IER5 NAF1 NTSR1 BRCA1 HOXA1 YWHAG
RYR2 TARBP2 CUL3 GATSL3 VPS4B NMRAL1 TRIM66 PTX3 THAP8 GSS MTMR2 GRM5 TMEM79 SUN1 ERBB3 CTH TWIST1 KCNK16 AHCYL1 CAT KLHL7 PARK2 TPD52 SMIM3 DCXR
ESR1 L3MBTL3 ARID5A SRM FMR1 TMEM38A UPP2 A0A8V0Y0A2 GLTP DRD4 MIXL1 AMOTL2 TRAIP TRMT10C A0A8V1AA19 SUN2 PKD2L1 FICD MBIP DFFB TP53BP2 ANGPTL4 GRIP1 PARK7 C1QTNF5
EPM2A CGGBP1 ALAS1 SHMT1 CBLN1 CLDN2 LRRC8A RAB11FIP3 HEXB HNF1B RB1 RASEF MLYCD PACSIN2 TRAF4 PARP1 NUFIP1 CRYBA2 ARID3A MICALL1 SLC9A3R2 P2RX4 LOC121108947 DNPEP A0A8V0YZ16
FTH1 CALHM1 MCOLN1 PRRC1 KDM1A CEBPD GOPC FYN ARL6IP1 AGGF1 IAH1 PLXNA2 TRADD AQP1 YWHAB BCL2 EMG1 TNFAIP3 PAFAH1B1 IKZF3 HSP90AB1 PRAG1 ABCB7 IFIH1 GCG
DAPK1 PLK1 RALYL MIF KIF1A SLC40A1 SOD2 SRRM4 BTBD1 A0A8V0XKM4 NRBP1 NAPEPLD PDZD7 CGAS LOC107050760 WHRN SLC25A12 PPM1H TPCN2 RAG1 SYT16 CASP8 SMAD2 KLHL2 GUCA1C
LONP1 CRYZL1 GCH1 A0A8V0ZUU8 UHRF1 COLEC11 LRRK1 PRTG RASSF3 BCCIP LOC107050492 DGCR8 SPATA18 GABPB2 PEX11B VPS41 CASP6 APBA1 SIAH1 TRIM23 PHC2 LNPK NFIL3 NOD1 A0A8V1A872
A0A8V1A7U3 PFKFB1 MIF4GD FOXO4 FKBP6 ESD KIF9 LOC769000 UNC45A MAT1A C1QL2 KCTD10 EED CD247 TRAF2 RPL7 LDHB XRN2 NTRK1 TFG OLFML2A LUC7L KIF5B FOXP2 TLR3
PTPRE STC1 NECTIN1 UCK2 FLAD1 AMOTL1 TRIM50 PSMD4 PMEL SBF2 AKIRIN2 DRD2 SLIT2 DMRT2 GABRB3 FOXJ2 MYC A0A8V0YRI6 MRE11 RBBP8 MSTN AHI1 ADRA1D SPOP SYN2
KCNK12 PSTPIP1 SAV1 NPM1 KCNK7 EPRS FADD FOXP1 ZBTB7B COL1A2 MYCBP2 PHYKPL GIPC2 DCP1A TRPV3 CHAF1A ATG101 ATF4 VWF A0A8V1AAU9 ADSL GPX3 RASAL3 UBE2G2 LYAR
DAZL SDC3 AGXT UGP2 CADM1 HEXIM1 SIRAL1 BCL2L1 TMEM173 BAIAP2 AMFR HIP1R CAV1 CLDN16 ASS1 AGR2 FGFR1 LOC121107581 SLC16A7 PRPSAP2 NUDT14 PCASP1 SDC2 ATF2 PCNA
CBX3 ALDH4A1 TLE1 DNMT3A MAD2L1 CRKL HCN1 SERPINC1 SLC30A7 PRPSAP1 NCAM2 ERN1 MCPH1 NONO CCDC125 CD38 TGFBI NPL CTNNA1 MYBPC3 ALS2 CASC3 GMEB2 NECAB1 RAB3IL1
PRKD1 GNPNAT1 NDC80 MIPOL1 DMRTA2 A0A8V0ZG70 HCN2 CORO1B APPL2 POU3F2 CATSPER4 MRM3 SMAD6 SLC30A2 TNFAIP8L1 ZDHHC17 STK4 SDC4 PHB2 RAD18 NUDT5 FHOD1 CPNE1 MSI1 ACADSB
PTPRG RBKS CDH23 BAG2 PRDX3 CD79B ACTN2 FRS3 EIF2B1 ISCA2 A0A8V1A2V2 GCC2 ABCD4 MESDC1 DCPS MUL1 KCNK9 ERCC4 ETS1 PICK1 HTT LOC101749023 DVL1 CDA USH1G
MAX HINT3 MYOM1 SAT1 TOR1A A0A8V0XX09 A0A8V0YXK2 CEBPA TIMM8A NR3C1 LOC107050773 A0A8V0ZQH1 ATF6B DAB2IP ANGPTL7 STAT6 VAC14 SNRNP200 KCTD15 TYR MYD88 HTRA2 APLP2 AICDA BECN1
NAMPTP1 APP TRPA1 TSN EDC3 RTRAF MPC2 TNPO3 MDM2 CEP57 TPD52L1 PFKM MEP1B TRIM32 AMPD1 FGFR3 TRAF1 FAM161A CCT7 RNF20 USP4 GRAMD3 VWA1 EPDR1 ZP2
ACY1 EIF2AK3 ADAMTS5 HSBP1 BLOC1S6 CCNC PSAT1 NPR2 TMEM43 TOPBP1 ZBTB26 HOOK1 TARS SCUBE1 SIRT1 SRR CD3E SIL1 NECTIN3 E2F8 HSF1 CBX5 KHDRBS1 TRAF6 VIL1
LOC107056270 MCOLN2 SFRP1 NUTF2 PACSIN1 MVK MIEF1 KIAA1841 NELL2 KCTD17 PRPF19 DMC1 HNF1A PSMA7 RAB11FIP2 PYCR3 UBQLN1 A0A8V0XYT6 USP2 OIP5 KCNH2 EIF3F TP73 PPCDC LOC121108177
GPX4 EMILIN3 SPG11 GRB2 GRPEL1 NIF3L1 C1orf50 ANO1 TNC ULK1 VIM SETX TERF1 CCDC92 ZBTB32 MTPAP TMCC1 HTRA1 NOTCH1 C1QL3 FIS1 P2RX2 ZNHIT6 TYRP1 BNIP3
PTEN MFN1 MGEA5 TLR4 BRAF RILPL2 ZBTB48 BIRC8 LCK GLUL ANO6 STAT2 ERBB2 ILDR1 GLRX3 C1S APPL1 TRAF5 KHK MYOM3 RNF8 CRYAB FAP TRIP13 A0A8V0XME4
MPZL1 RRM2 LMNB2 ALDH7A1 HSPB8 LOC107051263 TRIM29 LOC107049991 OFD1 MCM6 TRIM8 GHR PEAK1 ZFYVE27 CBS HGS DISC1 SNX8 STAT3 SDCBP2 HVCN1 EPHA4 MAP3K5 USH2A E2F7
A0A8V0YFC0 SMURF2 DECR1 CSRP3 SDC1 NEFL TRIM3 RASGRP1 CRYBA4 NUP35 A0A8V0XVE2 SUDS3 A0A8V0YCN1 SUPV3L1 SUMF1 EPS15 MTOR CEP55 SLC31A1 ZHX2 ME1 TTK YIPF6 ITGB3 HAS2
CEBPB TNN EIF2AK2 MAPK3 VWA2 PSMC6 ITGA2B JAK2 TNIP1 GRIN3A SMPD3 TLK2 MINA TEK ATM FAS SEPHS1 JAM3 GFAP HGF PYGL DAPK2 HAS3 KATNAL1 SYT11
GRHL1 UGDH CLDN11 OPTN GFOD1 TMEM115 DLAT LRP6 PDIA3 MIS18A SCUBE3 CRLF3 MAP3K13 BNIP3L SFN ABI3 FBP2 MRI1 POLG2 NOL12 LZTFL1 BBOX1 PPFIBP2 UAP1 SYT14
BHLHA15 MCIDAS MCM10 C1QTNF1 LDHA PLPP4 GLE1 IRF5 STK10 HMGXB4 NQO1 COMMD1 PRPS2 APBA2 KCNJ2 KDR WRNIP1 CHST4 GATSL2 CREB3L3 BTBD3 ACOT12 SELENOK DYNC1H1 CEP70
CBLL1 TNFSF10 GMEB1 P2RX7 TARDBP UHRF1BP1 LRRC41 HSF2 NFKB1 SLC9A3R1 BOLL NUP153 HCN4 LEPROTL1 PNPT1 HPCA CSK OLIG2 CASP2 EPCIP TIRAP ATP6V1C2 CDH2 GMDS ALK
MNT HAND1 PGR UPP1 CENPJ RPIA FKBP8 NAB2 DNM1L ARFIP2 APOA1 MMP9 GIPC1 A0A8V0YHH6 CCDC6 SRPX2 CLK3 KCNK13 IKBKE VPS9D1 KIF24 FBXO28 PRPF6 SOX10 CERCAM
ANXA6 M1AP PM20D2 ZFYVE26 GLTSCR2 STX1A SEPTIN7 NR4A1 ROBO1 PRMT1 CASKIN1 MGST3 UXS1 C1QTNF9B MYH9 SYT9 TRIM55 RAD50 THG1L TMCC3 FSBP TG HMOX1 BLM PCSK1
S100A1 ASL HMGCS2 ZRSR2 BCL6 TRA2B TOR1B AQP5 ABCG4 SQSTM1 EZR HSF4 CDH1 CEP104 SLC1A1 CYBRD1 GRHL2 APCDD1 ADORA2A CDH8 TOR2A RACK1 IDH1 SMARCB1 RBPMS2
ESYT1 BAK1 GTPBP2 C1QTNF2 ZBED4 DGKD DPP9 CHMP1B TYSND1 PDCD6 MKLN1 YWHAH PBLD RPRD1B FBP1 YWHAE JMJD6 STOM RRM2B TIMELESS CD276 LNX1 FN1 GRB7 C1QTNF6
HOOK3 GALE MGST2 ATXN1 MPP5 CCDC66 SKP2 INHBA GPR139 CCDC91 HTR3A BRAP IGF2R MAPRE1 S100B CCDC160 DCTN2 IL12B NISCH BIN1 SPATA5L1 PAK2 EWSR1 GDF5 C1QTNF3
MAPRE3 CREBZF RAD52 TRPV6 QPRT GAPDH PIP4K2C RAD51 STAT4 CAD DLK2 ZBED1 C10orf88 GGPS1 CISD1 RXRA CDC42 AOX1 TAF10 B2M YWHAZ FGFRL1 HNRNPU RRM1 BORCS6
SH3GLB2 CDR2L EGFR CEP290 APOBEC2 SPOPL RHCG DRG1 CTBP1 COIL A0A8V0YDX3 MNS1 MAF TRPV4 PTPRO KCTD21 TMEM38B ALDH5A1 EPHB2 GATA3 FHL2 KMT2A FAM83A CD2AP IGF1R
IGHMBP2 NUDT21 CEP85 SGTB HTRA3 SMARCA4 TWNK AQP3 CREB3L4 PRPF3 LRRK2 TJP2 TFRC BRCA2 ABCB10 CEP135 HACL1 PTRF APOA4 SNX33 ORAI1 CLCC1 XRCC4 FBXW7 APIP
PLD6 TPRG1L FOPNL SNX16 FBN1 MATR3 ASMT CHL1 IL6ST SLC9A3 COL1A1 ZNF618 TSLIG3B SDCBP TNFSF11 CRYBB2 SLK PPCS JUN PDZK1P1 BEST1 UBQLN4 HGD FOS STAT1
PLK4 NT5E MESDC2 SGTA EXOSC8 CTSE1 PEX14 FLNB ZNF467 HADH SNCAIP SNX1 RPRD1A SH3GL1 PACSIN3 CBX1 PRDX6 PRMT5 GDF6 DYNLRB1 SP4 DHX8 SLC2A1 BLMH TERT
PEF1

Genes annotated directly: enables, ISS (5):
- CCDC61 (coiled-coil domain containing 61)
- HPRT1 (hypoxanthine phosphoribosyltransferase 1)
- NT5C2 (5'-nucleotidase, cytosolic II)
- TPM1 (tropomyosin 1)
- TPM2 (tropomyosin 2)

Further genes annotated to more specific terms (279):
A0A8V0X5B8, A0A8V0X7R9, A0A8V0XI19, A0A8V0ZRX3, A0A8V1A3E0, ABCB9, ABCD2, ABCG1, ACOD1, ACOD1L, ACOT7, ACOX1, ACTN1, ACTN4, ADAM10, ADD2, ADIPOQ, ADRA2A, ALDH1A3, ALDH3A2, AMBP, AOC1, ARNT, ATG7, ATIC,
ATVR1, BARD1, BHLHE40, BHLHE41, BMPR1A, C16orf89, CACYBP, CADM3, CANT1, CARD9, CARNMT1, CASR, CAV2, CCDC103, CCDC88A, CDADC1, CECR1, CENPF, CEP131, CEP43, CER1, CHKA, CHMP4C, CHRNA7, CHUK,
CIDEA, CIP2A, CLCN1, CLN6, CNOT9, COL9A1, COQ9, CPOX, CRYM, CSF1R, CST7, CUBN, CYP2R1, DARS2, DCLRE1B, DGAT2, DIAPH3, DNTTIP1, DPYD, DROSHA, DSCAML1, DSG2, DST, DUSP29, ECE1,
ECT2, EEA1, EIF2AK1, ENDOG, ENPP1, EPHX2, ERBB4, ERN2, EXD2, EXT1, FBLN5, FGFR2, FIBIN, FLRT3, FLT4, FXR1, FZD4, FZD9, GDNF, GEN1, GGCT, GID8, GLA, GLB1, GLCE,
GLDC, GOLGA5, GOT2, GPD1, GPD1L, GPD1L2, GREM1, GRHPR, GRPEL2, GSTM2, GZMA, HAND2, HES1, HESX1, HEYL, HIF1AN, HIP1, HM13, HMGCS1, HNF4A, HOGA1, HPD, HPS4, HSF3, IDE,
IL6R, IMPA2, INHBB, INPP5F, IRAK2, ISCU, ISPD, ITPR1, JCHAIN, KIF20B, KIT, KYAT1, KYNU, LCT, LDB1, LHPP, LOC121109235, LPL, LRP4, MAP3K12, MASP1, MFSD1, MGAT2, MGAT4A, MID1,
MID2, MIGA2, MMACHC, MORC1, MSH2, MTCL1, MTHFD1L, NAA60, NADK2, NAGA, NFS1, NKX2-5, NOG, NOS2, NPR3, NQO2, NR0B2, NR2F2, NTRK2, ODC, OPN1LW, PAFAH1B2, PANK3, PAPSS1, PDCD10,
PDXK, PDXP, PECAM1, PEX11A, PEX7, PGRMC1, PHETA1, PHETA2, PIP4K2A, PITPNM1, PLN, PNPO, POU3F3, PPP1R36, PRPH2, PRTFDC1, PSMD7, PTPA, PTPRS, PTPRT, QTRT2, RAB11FIP4, RABEP1, RABL3, RAP1GAP1,
RBM11, RCHY1, RHO, RNASE6, S100A11, S100A6, S100Z, SARS1, SCARB2, SERPINF2, SFPQ, SKI, SKIL, SLC25A14, SLC26A5, SLC30A8, SLC33A1, SLC4A1, SLC51A, SLC5A5, SMCHD1, SNF8, SNRPC, SOX6, SPPL2A,
SPPL2C, SRF, SRGAP2, ST3GAL2, ST6GAL1, STARD3, STC2, STK25, STUB1, TBC1D22A, TBX15, TCF3, TENM1, TENM2, TERF2, TESC, TFAP4, TGFB2, THBS1, TIMM10, TKT, TM4SF19, TMEM132A, TMEM192, TMEM27,
TMIGD1, TOX3, TPI1, TPR, TPST1, TPST2, TRIM37, TRNT1, TRPC6, TSC2, TYW5, UBA5, UHRF1BP1L, UPB1, VAPB, VCL, WARS, WDR54, WRN, WWTR1, XDH, XPA, XPNPEP1, XPNPEP3, YARS2,
ZBTB38, ZDHHC2, ZHX3, ZNF318

Identifier: GO:0042802
Synonyms: isoform-specific homophilic binding
Parent terms: is a protein binding
Child terms with annotated genes: protein homodimerization activity (432)
